Compound: SIRAMESINE
Species: Homo sapiens
Database: Probes & Drugs

Targets (8):
- ADRA1A (adrenoceptor alpha 1A): biochemical pActivity 6.48
- ADRA1B (adrenoceptor alpha 1B): biochemical pActivity 6.48
- ADRA1D (adrenoceptor alpha 1D): biochemical pActivity 6.48
- DRD2 (dopamine receptor D2): biochemical pActivity 6.1
- HTR1A (5-hydroxytryptamine receptor 1A): biochemical pActivity 4.68
- HTR2A (5-hydroxytryptamine receptor 2A): biochemical pActivity 5.7
- SIGMAR1 (sigma receptor chaperone 1): biochemical pActivity 7.77
- TMEM97 (transmembrane protein 97): biochemical pActivity 8.91
